amelogenesis imperfecta
Homo sapiens, Harmonizome dataset HPO Gene-Disease Associations

A dental enamel hypoplasia characterized by abnormal enamel formation. (Human Disease Ontology, DOID_2187)

Link: http://compbio.charite.de/hpoweb/showterm?id=HP:0000705
Set type: phenotype
Association: gene-phenotype associations by mapping disease genes to disease phenotypes
Measurement: association by data aggregation

Genes (14):
- CNNM4 (cyclin and CBS domain divalent metal cation transport mediator 4)
- SLC24A4 (solute carrier family 24 member 4)
- TMEM165 (transmembrane protein 165)
- MMP20 (matrix metallopeptidase 20)
- DLX3 (distal-less homeobox 3)
- SACK1H (scaffolding CK1 anchoring protein H)
- ENAM (enamelin)
- KLK4 (kallikrein related peptidase 4)
- WDR72 (WD repeat domain 72)
- LAMA3 (laminin subunit alpha 3)
- ODAPH (odontogenesis associated phosphoprotein)
- ROGDI (rogdi atypical leucine zipper)
- FAM20A (FAM20A golgi associated secretory pathway pseudokinase)
- AMELX (amelogenin X-linked)
